Gene set: hcl-v
Species: Homo sapiens
Database: Harmonizome dataset DISEASES Text-mining Gene-Disease Association Evidence Scores
Set type: disease
Association: gene-disease associations from automated text-mining of biomedical literature
Measurement: association by text-mining

Genes (26):
IGHV4-34 ITGAE CD22 INSIG1 FAM20C CAND2 CTRC IGH CD19 CD5 NDUFAB1 PHYH GYPE IGHV5-51 IFNA1 ANXA1 TP53 CYGB CD24 ACP3 BTK ERVW-1 RNASEH2A ITGAL ZHX2
CCND1
